# BIOCARTA_AKAPCENTROSOME_PATHWAY

Organism: Rattus norvegicus
Source: MSigDB C2, Enrichment Map gene sets
Note: members projected from human orthologs

Genes (12):
Akap9, Map2, Nup85, Prkag1, Cdk1, Rhoa, Prkce, Ppp2ca, Prkar2a, Prkar2b, Prkacb, Pkn1
